Organism: Mus musculus
Source: Mouse Genome Informatics, Mammalian Phenotype annotations of single-gene genotypes

Genes whose perturbation gives this phenotype (1):
- Fgfr2 (fibroblast growth factor receptor 2): Fgfr2<tm2.3Dsn>/Fgfr2<+> PMID:11274405

Further genes annotated to more specific terms (4):
Sgk3, Ddi2, Cd36, Clock

Phenotype: abnormal intestinal glucose absorption
any anomaly in the ability of the small intestine to absorb glucose into the bloodstream
Identifier: MP:0001669
Synonyms: abnormal intestinal D-glucose absorption
Parent terms: is a abnormal intestinal absorption
Child terms with annotated genes: increased intestinal glucose absorption (3); decreased intestinal glucose absorption (1)
